# ERH

Organism: Homo sapiens
Source: miEAA, NPInter mature

microRNAs (111):
hsa-miR-1-3p, hsa-miR-106a-3p, hsa-miR-106b-3p, hsa-miR-1197, hsa-miR-1224-3p, hsa-miR-1228-3p, hsa-miR-1252-5p, hsa-miR-1257, hsa-miR-1276, hsa-miR-1283, hsa-miR-1284, hsa-miR-130a-3p, hsa-miR-132-3p, hsa-miR-1323, hsa-miR-136-3p, hsa-miR-142-3p, hsa-miR-154-3p, hsa-miR-155-3p, hsa-miR-15b-3p, hsa-miR-17-3p, hsa-miR-1825, hsa-miR-186-3p, hsa-miR-190a-5p, hsa-miR-193b-3p, hsa-miR-206,
hsa-miR-20a-3p, hsa-miR-20b-3p, hsa-miR-2115-3p, hsa-miR-212-3p, hsa-miR-217-5p, hsa-miR-23a-3p, hsa-miR-23b-3p, hsa-miR-26a-2-3p, hsa-miR-300, hsa-miR-3118, hsa-miR-3123, hsa-miR-3133, hsa-miR-3145-3p, hsa-miR-3153, hsa-miR-3154, hsa-miR-3159, hsa-miR-3163, hsa-miR-3169, hsa-miR-3185, hsa-miR-3190-5p, hsa-miR-3201, hsa-miR-329-3p, hsa-miR-33a-3p, hsa-miR-340-3p, hsa-miR-361-3p,
hsa-miR-362-3p, hsa-miR-381-3p, hsa-miR-409-3p, hsa-miR-411-3p, hsa-miR-4261, hsa-miR-4266, hsa-miR-4307, hsa-miR-4311, hsa-miR-452-3p, hsa-miR-487a-3p, hsa-miR-494-3p, hsa-miR-495-3p, hsa-miR-496, hsa-miR-499a-3p, hsa-miR-518d-3p, hsa-miR-518e-3p, hsa-miR-518f-3p, hsa-miR-519a-3p, hsa-miR-519b-3p, hsa-miR-519c-3p, hsa-miR-519d-3p, hsa-miR-520c-3p, hsa-miR-520d-3p, hsa-miR-520f-3p, hsa-miR-520g-3p,
hsa-miR-520h, hsa-miR-522-3p, hsa-miR-523-3p, hsa-miR-524-3p, hsa-miR-526a-5p, hsa-miR-526b-3p, hsa-miR-539-5p, hsa-miR-541-3p, hsa-miR-545-3p, hsa-miR-548a-5p, hsa-miR-548b-3p, hsa-miR-548c-3p, hsa-miR-548d-3p, hsa-miR-548h-5p, hsa-miR-548i, hsa-miR-548j-5p, hsa-miR-548k, hsa-miR-548l, hsa-miR-548o-3p, hsa-miR-548t-5p, hsa-miR-548w, hsa-miR-551b-3p, hsa-miR-556-3p, hsa-miR-559, hsa-miR-562,
hsa-miR-567, hsa-miR-582-3p, hsa-miR-583, hsa-miR-587, hsa-miR-590-3p, hsa-miR-613, hsa-miR-655-3p, hsa-miR-7-1-3p, hsa-miR-7-2-3p, hsa-miR-875-3p, hsa-miR-93-3p
